# regulation of microtubule depolymerization (GO:0031114)

Organism: Caenorhabditis elegans
Source: WormEnrichr library GO Biological Process AutoRIF Predicted zscore
Set type: genes predicted for the term from their co-expression with genes already linked to it

Genes (200):
ama-1, ani-1, apc-1, apc-17, arid-1, aspm-1, athp-1, atm-1, attf-3, B0511.12, bltp-2, C06A1.4, C14B1.7, C27D9.1, C28A5.1, C28A5.2, C32D5.10, C50F2.2, cbd-1, cdk-2, ced-3, chk-2, cin-4, citk-2, clk-2,
cls-2, cpar-1, cye-1, cyk-4, D1044.6, dgk-4, dgtr-1, dna-2, dock-11, dog-1, duo-1, ect-2, eel-1, efa-6, egg-4, egg-5, egg-6, ekl-7, F01G4.4, F26F2.7, F31F6.1, F31F6.3, F33E11.3, F41H10.3, F54E12.2,
gla-3, glp-1, gsox-1, H05L14.2, hcp-1, hcp-2, hcp-4, herd-1, heri-1, him-1, him-6, hmg-12, hrde-1, hrpu-1, hum-2, icp-1, ints-2, isw-1, K05C4.4, K09D9.12, K11H3.4, K12D12.5, kin-4, klp-10, klp-15,
klp-16, klp-18, klp-19, lat-1, let-711, let-99, lex-1, lin-13, lin-36, lin-5, lrg-1, M04F3.5, maph-1.2, maph-1.3, mask-1, mcm-2, mel-28, memi-1, memi-2, mep-1, mip-1, mip-2, morc-1, mre-11, mrp-4,
mrp-7, msh-6, mut-7, nefr-1, nmy-2, nos-1, nos-3, npp-10, npp-14, npp-21, npp-3, npp-6, npp-7, npp-8, npp-9, orc-1, par-3, par-4, parp-1, perm-1, pid-5, pis-1, plk-1, plk-2, pod-1,
pold-1, pole-1, ppm-1.D, pqn-59, prg-1, puf-10, R119.1, rbm-26, rcor-1, rga-3, rga-4, rict-1, rmh-1, rnp-8, rod-1, rpn-1, rpn-2, rrf-3, rsa-2, sas-1, scc-1, scc-2, scc-3, sep-1, set-9,
sinh-1, slmp-1, smc-3, smc-4, smc-6, smgl-2, snf-6, snrp-200, spd-1, spdl-1, spr-5, srgp-1, sumv-1, T07C4.3, T19B4.5, T23H2.3, T24B8.7, taf-2, taf-6.2, tat-3, tbcd-1, tebp-2, top-2, trcs-2, trr-1,
ubr-5, ubxn-3, ulp-2, unc-71, usp-48, wago-1, wago-4, wdr-5.3, wee-1.3, wrn-1, xpf-1, Y35H6.3, Y41D4B.4, Y48G1BL.5, Y48G1C.8, Y53F4B.9, Y56A3A.16, Y57A10A.31, Y59A8B.21, Y65A5A.2, Y73B3A.1, ZK688.5, ztf-20, zwl-1, zyg-9
